Relations of Homo sapiens HINFP in curated interaction databases, through Pathway Commons

HINFP interacts with ATN1 (BioGRID) [PMID 17577209]; CDYL2 (BioGRID) [PMID 17577209]; EFTUD2 (BioGRID) [PMID 17577209]; ELP4 (BioGRID) [PMID 17577209]; GSPT1 (BioGRID) [PMID 17577209]; HSPB1 (IntAct) [PMID 25277244]; IHO1 (IntAct/BioGRID) [PMID 21516116]; JUND (BioGRID) [PMID 17577209]; MBD2 (BioGRID/HPRD) [PMID 11553631]; MDC1 (BioGRID) [PMID 17577209]; MIF4GD (BioGRID) [PMID 17577209]; MKI67 (BioGRID) [PMID 17577209]; MORF4L1 (BioGRID) [PMID 17577209]; MORN3 (IntAct) [PMID 32296183]; MOV10 (BioGRID) [PMID 22658674]; NDUFAB1 (IntAct/BioGRID) [PMID 32296183]; NIPBL (BioGRID) [PMID 17577209]; NPAT (BioGRID) [PMID 14585971, 15988025, 22288532]; NPDC1 (BioGRID) [PMID 17577209]; NXF1 (BioGRID) [PMID 22658674]; POM121C (BioGRID) [PMID 17577209]; PRRC2C (BioGRID) [PMID 17577209]; RBM17 (BioGRID) [PMID 17577209]; RBM26 (BioGRID) [PMID 17577209]; RPUSD4 (BioGRID) [PMID 17577209].
HINFP interacts with SHMT2 (BioGRID) [PMID 22658674]; SLFN11 (BioGRID) [PMID 33536335]; SREBF2 (BioGRID) [PMID 22288532]; SRRM2 (BioGRID) [PMID 17577209]; THAP7 (BioGRID) [PMID 17577209]; TLE3 (BioGRID) [PMID 17577209]; TP53 (IntAct/BioGRID) [PMID 21516116, 31515488]; TRA2B (BioGRID) [PMID 17577209]; TRAF2 (IntAct/BioGRID/HPRD) [PMID 16189514]; TRIM39 (IntAct/BioGRID) [PMID 21516116]; TRIM44 (BioGRID) [PMID 17577209]; TTF2 (BioGRID) [PMID 17577209]; U2AF1 (BioGRID) [PMID 17577209]; UFL1 (BioGRID) [PMID 32545848]; ZBTB49 (BioGRID) [PMID 25245946]; ZNHIT1 (BioGRID) [PMID 17577209].